# TG(22:1(13Z)/18:4(6Z,9Z,12Z,15Z)/20:4(5Z,8Z,11Z,14Z))

Organism: Homo sapiens
Source: Harmonizome dataset HMDB Metabolites of Enzymes
Set type: metabolite
Association: protein-metabolite associations by manual literature curation
Measurement: association by literature curation

Genes (34):
APOA1, APOA4, APOA5, APOB, APOC3, APOE, CD36, CEL, CES1, CETP, CPT1A, CPT1B, CPT2, DGAT1, DGAT2, LIPA, LIPC, LIPE, LIPF, LIPG, LPL, MGLL, MOGAT1, MOGAT2, MOGAT3,
MTTP, P4HB, PLB1, PNLIP, PNLIPRP1, PNLIPRP2, PNPLA3, PNPLA4, SLC27A1

Link: http://www.hmdb.ca/metabolites/HMDB51822
